Organism: Homo sapiens
Source: Harmonizome dataset Pathway Commons Protein-Protein Interactions
Set type: interacting protein
Association: protein-protein associations from low-throughput or high-throughput protein-protein interaction data
Measurement: association by data aggregation

Genes (122):
HLTF, CLASP1, SLC25A10, ATP1A1, RB1, DOCK8, AGPAT5, MATR3, ZBED4, IMPA1, KDM1A, DHCR7, RBSN, EFTUD2, PGAP1, RAB13, TECR, HSPA6, RFC1, UBC, NUP98, ZNF148, ITGB1, NCAPG, NOC2L,
SLC2A1, GPAM, GPD2, MSH2, KAT2A, STT3A, TMEM33, E2F3, POLG, SHOC2, MYO1B, KRT9, SEC61A1, LMNA, NOLC1, NUCLEOLIN, HNRNPU, SUN2, PARP1, LRPPRC, HSPA9, L3MBTL3, KRT1, TRIM28, SLC25A6,
CTNNB1, NUP205, DDX41, TFRC, GTPBP2, DDX21, AHCTF1, TRIM23, LBR, RPS3, SLC25A5, PMM1, ALPI, WRN, NDUFS1, HSPA5, DDB1, ZC3H11A, ATAD3A, RHOT2, SLC16A3, CCDC9, TRRAP, MYO1C, DHX9,
NUP93, ENOX2, MSH6, NUMA1, MYBBP1A, NOTCH3, TCF7L2, SMARCA1, AFG3L2, SFMBT1, SCD, HELLS, TNXB, RHOT1, CTNNA1, AKAP8, SLC25A3, INTS3, ALB, DHX33, NPLOC4, IMMT, ATP2A2, CPT1A, XRCC5,
SLC27A4, KRT14, HNF1A, INTS6, CEBPZ, HNF4A, INTS5, PRKDC, SP1, NAT10, RPS27L, TCERG1, HADHA, XRCC6, MYO6, SLC25A4, UBA52, ACADS, SMPD4, EEF1A1, ADGRF5, PCLO

Set: ZNF300
zinc finger protein 300. The protein encoded by this gene is a C2H2-type zinc finger DNA binding protein and likely transcriptional regulator. The function of this protein is not yet known. Three transcript variants encoding different isoforms have been found for this gene.[provided by RefSeq, Mar 2010] (NCBI Entrez Gene Database, 91975)
Link: http://www.ncbi.nlm.nih.gov/gene/91975
